Organism: Homo sapiens
Source: Human Phenotype Ontology gene annotations

Genes with this phenotype in their diseases (27):
- ALG12 (ALG12 alpha-1,6-mannosyltransferase): ALG12-CDG (ORPHA:79324, very rare)
- ATP6V0A2 (ATPase H+ transporting V0 subunit a2): wrinkly skin syndrome (OMIM:278250, 1/1)
- DMRT2 (doublesex and mab-3 related transcription factor 2): spondylocostal dysostosis 7 (OMIM:621523, 1/1)
- DNAJC19 (DnaJ heat shock protein family (Hsp40) member C19): Dilated cardiomyopathy with ataxia (ORPHA:66634, occasional)
- DONSON (DNA replication fork stabilization factor DONSON): Meier-Gorlin syndrome 10 (OMIM:621528, 1/1)
- DPH2 (diphthamide biosynthesis 2): developmental delay with short stature, dysmorphic facial features, and sparse hair 2 (OMIM:620062, 1/3)
- GATA6 (GATA binding protein 6): atrioventricular septal defect 5 (OMIM:614474, 1/1)
- GET3 (guided entry of tail-anchored proteins factor 3, ATPase): dilated cardiomyopathy 2H (OMIM:620203, 2/2)
- GJA5 (gap junction protein alpha 5): chromosome 1q21.1 deletion syndrome (OMIM:612474, 1/21)
- GJA8 (gap junction protein alpha 8): chromosome 1q21.1 deletion syndrome (OMIM:612474, 1/21)
- GNB2 (G protein subunit beta 2): neurodevelopmental disorder with hypotonia and dysmorphic facies (OMIM:619503, 1/12)
- KDM2B (lysine demethylase 2B): neurodevelopmental disorder with congenital cardiac defects and variable renal and ocular abnormalities (OMIM:621474, 1/1)
- KLHL20 (kelch like family member 20): neurodevelopmental disorder with early-onset seizures, facial dysmorphism, and behavioral abnormalities (OMIM:621390, 1/14)
- MAP3K7 (mitogen-activated protein kinase kinase kinase 7): cardiospondylocarpofacial syndrome (OMIM:157800, 1/1)
- MED16 (mediator complex subunit 16): Guillouet-Gordon syndrome (OMIM:621220, 1/4)
- MYBPC3 (myosin binding protein C3): hypertrophic cardiomyopathy 4 (OMIM:115197, 1/2)
- NSD1 (nuclear receptor binding SET domain protein 1): Sotos syndrome (OMIM:117550, 1/1)
- NUP188 (nucleoporin 188): sandestig-stefanova syndrome (OMIM:618804, 1/2)
- PLD1 (phospholipase D1): cardiac valvular defect, developmental (OMIM:212093, 1/6)
- PPP2CA (protein phosphatase 2 catalytic subunit alpha): Houge-Janssens syndrome 3 (OMIM:618354, 1/16)
- PSMC1 (proteasome 26S subunit, ATPase 1): neurodevelopmental disorder with poor growth, spastic tetraplegia, and hearing loss (OMIM:620071, 1/3)
- RNU4ATAC (RNA, U4atac small nuclear): microcephalic osteodysplastic primordial dwarfism type I (OMIM:210710, 1/10)
- RPL3L (ribosomal protein L3 like): cardiomyopathy, dilated, 2D (OMIM:619371, 1/5)
- SVBP (small vasohibin binding protein): neurodevelopmental disorder with ataxia, hypotonia, and microcephaly (OMIM:618569, 1/8)
- TBX5 (T-box transcription factor 5): Holt-Oram syndrome (OMIM:142900, 14/80)
- THOC6 (THO complex subunit 6): THOC6-related developmental delay-microcephaly-facial dysmorphism syndrome (ORPHA:363444, occasional)
- WBP11 (WW domain binding protein 11): vertebral, cardiac, tracheoesophageal, renal, and limb defects (OMIM:619227, 2/11)

Further genes annotated to more specific terms (4):
- STAG2 (STAG2 cohesin complex component)
- MYCN (MYCN proto-oncogene, bHLH transcription factor)
- DPH5 (diphthamide biosynthesis 5)
- DSG1 (desmoglein 1)

Phenotype: Muscular ventricular septal defect
The trabecular septum is the largest part of the interventricular septum. It extends from the membranous septum to the apex and superiorly to the infundibular septum. A defect in the trabecular septum is called muscular VSD if the defect is completely rimmed by muscle.
Identifier: HP:0011623
Synonyms: Type 4 ventricular septal defect
Parent terms: is a Ventricular septal defect
Child terms with annotated genes: Apical muscular ventricular septal defect (1); Multiple muscular ventricular septal defects (3)
